Organism: Homo sapiens
Source: ChEA3 tissue library, urinary
Content: genes co-expressed with the factor in samples of this tissue

Co-expressed genes (300):
ZNF814, ZNF8, POLR2J3, TOR1AIP2, ZNF264, GK5, LINC02210, SRP72P2, ZNF431, ARIH1, NPIPB4, MPV17L, ZNF557, RBM28, MAPKAPK5, AGO3, UBAP1L, NRDE2, ARL17B, VPS53, LRIG2, ZNF587B, ZNF549, CENATAC, MED28,
EXOSC6, ZNF397, MDM4, ZNF506, N4BP2L2, ZNF320, C3orf62, SAR1B, CTD-2245F17.3, BTBD18, HCAR1, SLC60A2, ZNF445, SCAND2P, PSMG4, PCBD2, VMAC, NCBP3, PROX2, HEMK1, EP400P1, HINFP, CTD-2522E6.4, HERC4, TAS2R4,
PCSK7, SRMP2, RPL10AP1, KANSL1, ZNF26, ZNF789, ZNF891, TRAPPC2, CATSPER2, SPDYE2, ELMOD3, FBXL20, ZNF70, LRCH3, TAS2R3, GTF2IRD2, ZBTB25, ETF1P2, KCNRG, MTPAP, SMG1P7, NKTR, RDH13, FAM227A, MRNIP,
GP6, MAVS, TRMT10B, TCEANC2, SLC35E3, TRIM72, XPNPEP3, CBFA2T2, THAP6, C2CD3, RPL32P3, AP5S1, TAF8, ZNF766, CRLF3, SPIRE2, SMYD4, NSUN5P1, AVIL, PSMD10P1, ZNF621, SCAI, ZNF726, TYW5, TLCD2,
TSSK4, CEP43, ZNF674, BCAS4, RAD51D, CFLAR, SLFNL1, RP3-522J7.5, NOL9, PROSER3, POM121L7P, ZNF793, HSPA8P3, CTD-2026D20.3, GFOD2, AVL9, ZBTB8B, IRGQ, SPRYD4, RP11-226E21.4, CHST12, MTO1, NAPB, ZNF548, HIF1AN,
ZNF17, PBOV1, SLC25A16, RPS6KA5, ANKLE2, ZNF713, SH2D3A, TVP23C, MLANA, RSKR, STAG3L5P, SMG1, HSH2D, ZNF675, ZNF329, RP1-168P16.3, TRIM73, USP8, AACS, ZNF714, GABPB2, ZNF7, RP11-687F6.4, RPP14, GOSR1,
A1BG, ESCO1, ATP8A2P2, RILPL1, FAM221A, ZNF383, DZANK1, CABP4, RP11-474L11.5, SLC35A3, ZNF562, TMEM68, SFT2D2, ZNF382, ZBTB8A, MAP3K12, KCNJ14, CERS5, ZNF619, ODCP, SUZ12P1, PAAF1, BMS1P1, RPL7AP2, NKPD1,
ZNF207, C6orf163, TRPV1, CTD-2540L5.9, RP11-648O15.1, STKLD1, CA5A, TTYH1, UBN2, OPA3, METTL2B, ZNF514, NEIL1, HMGB3P21, TMEM67, RP11-430C7.2, WDR73, ZNF829, WASH5P, RP11-95J11.1, ST3GAL2, AMD1P4, TSEN2, TMEM192, UBE2Q2P2,
ATP6V0A2, ZNF765, AP4S1, ZNF121, P2RX5-TAX1BP3, AP006285.1, AP006285.2, SETDB2, RP11-1016B18.1, ZNF430, ING5, FCAR, KLHDC4, AC010287.1, GATD1, FUT2, ART3, ADGRD2, DRC8, YIPF4, RSPH3, OPRD1, KRR1P1, PRAM1, AC073551.1,
ZNF419, FAM186B, TUBGCP4, ZNF483, TSLIG3C, ORAI2, ZNF321P, RP11-34P1.1, MED17, LY6G5B, ZNF568, PTGES3L, RP11-532F6.2, SMAD2, EMC3-AS1, FLCN, AC074141.3, PRR27, SENP5, SPATA21, TCEANC, PIGL, ZMYND19P1, NBR2, KHDC4,
PLA2G2C, LBHD1, PLCXD1, ZNF774, ZNF552, TSPAN31, TMEM170A, METTL21A, PEX26, RP11-644F5.10, ZNF37BP, PSPN, C15orf40, GEMIN6, ANKDD1A, ZNF234, RP11-63K6.1, RP11-578F21.1, YWHAQP5, ECT2L, C2orf81, RP11-665C16.1, GMEB1, EIF3EP2, ZNF429,
IL40, RP11-114M5.1, RP11-551L14.4, DPH6, RP11-1174L13.2, ZNF283, GCNA, PLPP2, RP11-333E13.4, GPN2, SLC35E1, CLK3, RP11-286N22.8, TMEM161B, CYB561A3, TAS2R31, S100PBP, LAT2, FBXO27, RP4-800G7.2, C5AR2, ORC4, KRABD2, MRPL42, SAMD11P1

Transcription factor: ZNF587 (zinc finger protein 587)
